Merkel cell carcinoma
Xenopus laevis, Alliance of Genome Resources disease annotations

A skin carcinoma that is characterized by the presence of a trabecular glandular architectural pattern.

Identifier: DOID:3965
Synonyms: Merkel cell cancer; Merkel cell tumor; Merkle tumors; trabecular adenocarcinoma; trabecular carcinoma
Parent terms: is a neuroendocrine carcinoma; is a skin carcinoma; is a Polyomavirus Infections; is a Tumor Virus Infections
Evidence codes: IEA electronic annotation

Associated genes (4):
- fgfr3.S (fibroblast growth factor receptor 3 (achondroplasia, thanatophoric dwarfism) S homeolog): marker via orthology, IEA based on FGFR3 (Hsa)
- spa17.L (sperm autoantigenic protein 17 L homeolog): marker via orthology, IEA based on SPA17 (Hsa)
- spa17.S (sperm autoantigenic protein 17 S homeolog): marker via orthology, IEA based on SPA17 (Hsa)
- fgfr3.L (fibroblast growth factor receptor 3 (achondroplasia, thanatophoric dwarfism) L homeolog): marker via orthology, IEA based on FGFR3 (Hsa)
